Organism: Homo sapiens
Source: KEA3, Cheng.PPI library
Content: binding partners compiled by Cheng and colleagues

Interacting proteins (129):
DOK1, HSP90AA1, DOK4, SHC1, TNS2, TEC, ESR1, PIK3R1, VAV1, PLCG1, IRS1, CSK, JAK1, GRB2, TGFA, CHN1, PTPRB, SH2D3A, PIK3R3, SRC, PTPRJ, MAPK8IP2, SOCS1, TOB1, STUB1,
ABL2, SH2D1B, EPS15, SH2B3, EFNB1, PICK1, PIK3R2, KPNB1, NRG1, SH3BP2, RPS27A, FER, MUC4, TXK, EGFR, UBA52, SLA2, NF2, DLG4, ITGB4, PIK3C2B, RANBP2, PTPN11, FGR, BTC,
CLNK, RIN2, BMX, SH2D5, EEA1, BCAR3, CISH, CAV1, RIN1, ABL1, ERBB4, PTPN18, MUC1, MATK, POLR1A, STAT3, SH3BGRL3, ANKS1B, NCK2, ITGA5, IRS4, GRB7, SYK, PTPRO, APBB3,
ACTB, PTK2B, PTPRC, SERPINA3, HDAC6, CRKL, DOK6, SUPT6H, ITK, APBB1, SOS1, SH2D2A, GRAP2, TNS3, TLN1, JUP, HSP90B1, PTK2, MAPK8IP1, VAV3, PAK1, XPO1, BLNK, PLCG2, HLA-A,
SH2B2, IQGAP1, SLA, VAV2, PTK6, ACP3, DAB1, IL6ST, RASA1, ANKS1A, CRK, STAT1, PTPRK, JAK2, PTPN22, ERBIN, PIK3C2A, MACROH2A1, CTNNB1, ERBB3, SHC2, SHC3, PTPRZ1, CD82, ERRFI1,
BLK, PTPN3, PTPRG, EGF

Kinase: ERBB2 (erb-b2 receptor tyrosine kinase 2)
